Set: retina homeostasis
Species: Danio rerio
Database: FishEnrichr library Phenotype GeneRIF
Set type: genes linked to the term through PubMed papers that mention both

Genes (9):
ubr3, gja10b, panx1a, slc1a2b, nr3c1, ptf1a, gja9a, entpd1, gja9b
